APBB3 (Homo sapiens): relations recorded in curated interaction databases

APBB3 interacts with APLP1 (IntAct/BioGRID) [PMID 10081969, 28514442, 33961781]; APLP2 (IntAct/BioGRID/HPRD) [PMID 9461550, 10081969, 28514442, 33961781]; APP (IntAct/BioGRID/HPRD) [PMID 9461550, 10081969, 12153398, 14527950, 20205790, 28514442 and 4 more]; BLK (IntAct/BioGRID) [PMID 28514442]; COPS2 (IntAct/BioGRID) [PMID 28514442, 33961781]; COPS3 (IntAct/BioGRID) [PMID 28514442, 33961781]; COPS4 (IntAct/BioGRID) [PMID 28514442, 33961781]; COPS5 (IntAct/BioGRID) [PMID 28514442, 33961781]; COPS6 (IntAct/BioGRID) [PMID 28514442, 33961781]; COPS7A (IntAct/BioGRID) [PMID 28514442, 33961781]; COPS7B (IntAct/BioGRID) [PMID 28514442, 33961781]; DAPP1 (IntAct/BioGRID) [PMID 25814554]; EGFR (IntAct/BioGRID) [PMID 16273093]; ERBB2 (IntAct/BioGRID) [PMID 16273093]; GPS1 (IntAct/BioGRID) [PMID 28514442, 33961781]; HGFAC (IntAct/BioGRID) [PMID 28514442, 33961781]; HNF1A (BIND) [PMID 14988562]; HNF4A (BIND) [PMID 14988562]; MAX (BIND) [PMID 12808131]; MED23 (HPRD) [PMID 12421765]; MOV10 (BioGRID) [PMID 22658674]; PDPK1 (IntAct/BioGRID) [PMID 25814554]; PIK3R1 (IntAct) [PMID 32814053]; PSMG3 (IntAct/BioGRID) [PMID 28514442]; RAB4A (IntAct/HPRD) [PMID 16169070].
APBB3 interacts with RBM14 (IntAct/BioGRID) [PMID 28514442, 33961781]; RHOBTB1 (IntAct/BioGRID) [PMID 28514442, 33961781]; RHOBTB2 (IntAct/BioGRID) [PMID 28514442, 33961781]; SEC61B (HPRD) [PMID 16964240]; TAF1 (BIND) [PMID 12808131]; TOP3B (BioGRID) [PMID 35748872]; TRIM25 (BioGRID) [PMID 29117863]; UBB (IntAct/BioGRID) [PMID 28514442, 33961781].